Organism: Mus musculus
Source: miEAA, GO Annotations indirect mature

microRNAs (8):
mmu-miR-3097-3p, mmu-miR-3473d, mmu-miR-466g, mmu-miR-509-5p, mmu-miR-674-5p, mmu-miR-717, mmu-miR-743a-3p, mmu-miR-743b-3p

microRNA set: MHC class I protein complex binding (GO:0023024)
